# EGFR/Egfr

Organism: Mus musculus
Source: PTMsigDB
Category: kinase substrate sites curated by PhosphoSitePlus

Substrates and sites (8):
- Egfr (epidermal growth factor receptor): Y1197; Y1069
- Znrf1 (zinc and ring finger 1): Y103
- Prkaca (protein kinase, cAMP dependent, catalytic, alpha): Y331
- Pip5k1c (phosphatidylinositol-4-phosphate 5-kinase, type 1 gamma): Y634
- Eps15 (EGFR pathway substrate 15): Y850
- Gab1 (growth factor receptor bound protein 2-associated protein 1): Y448; Y407; Y590; Y628; Y473; Y660; Y373; Y285; Y307
- Pld2 (phospholipase D2): Y11
- Fus (fused in sarcoma): Y6; Y297
